intracellular cAMP-activated cation channel activity
Homo sapiens, miEAA, miRPathDB GO Molecular function mature

microRNAs (2):
hsa-miR-133a-3p, hsa-miR-133b
